# GOCC_U4_U6_SNRNP

Organism: Homo sapiens
Source: MSigDB 2026.2.Hs, GO cellular component

U4/U6 snRNP

Members (20):
SNRPB, SNRPD3, LSM2, PRPF3, LSM3, LSM8, LSM5, SNRPG, PRPF31, LSM7, LSM6, SART3, SNRPF, SNRPD2, SNU13, LSM4, PPIH, SNRPE, SNRPD1, PRPF4

Exact source: GO:0071001
